Organism: Homo sapiens
Source: GeneSigDB
Tissue: Leukemia
Study organism: Human
Platform: affy_U133Plus2
Source paper: PMID 18033314, SuppTable31

Genes (51):
AL928654.7, ANK1, C14orf132, CD28, CDCA7, CDO1, CHN1, CTLA4, DUSP4, EPHA4, ESYT2, FKBP5, GPR171, GTSF1, HACD1, IGFL2, IKZF2, IL32, ITGB1, KIR3DL2, KLHL42, LDLRAD4, LRATD2, MAGED4, NEDD4L,
PASK, PEG10, PGM2L1, PKIA, PLEC, PLS3, PPP2R5C, RAB25, RDH10, RP5-1116C7.1, SGCE, SOCS3, ST6GALNAC1, ST8SIA1, STAM, SUN1, TIAM1, TIGIT, TNFSF11, TOB1, TOX, TPO, TPR, TRIB2, TSPAN2,
TWIST1

Signature: Leukemia_Booken08_53genes
SuppTable 3 List of 53 transcripts that were significantly (p>0.02) up-regulated in Sezary syndrome PBMC versus controls PBMC (fold change > 2).
